Cell type: Natural killer cell, Bone marrow
Species: Homo sapiens
Database: CellMarker 2.0
Cell Ontology: CL:0000623
Papers: A comprehensive single cell transcriptional landscape of human hematopoietic progenitors. Nature communications 2019 (PMID 31160568) | Defective Sec61α1 underlies a novel cause of autosomal dominant severe congenital neutropenia. The Journal of allergy and clinical immunology 2020 (PMID 32325141) | Extensive Remodeling of the Immune Microenvironment in B-cell Acute Lymphoblastic Leukemia. Cancer cell 2020 (PMID 32470390) | Coexpression of CD71 and CD117 Identifies an Early Unipotent Neutrophil Progenitor Population in Human Bone Marrow. Immunity 2020 (PMID 32814027) | The Transition from Quiescent to Activated States in Human Hematopoietic Stem Cells Is Governed by Dynamic 3D Genome Reorganization. Cell stem cell 2020 (PMID 33242413) | Co-evolution of tumor and immune cells during progression of multiple myeloma. Nature communications 2021 (PMID 33963182) | Dysregulated hematopoiesis in bone marrow marks severe COVID-59. Cell discovery 2021 (PMID 34349096) | Hematopoietic differentiation is characterized by a transient peak of entropy at a single-cell level. BMC biology 2022 (PMID 35260165)
Tissue: Bone marrow
Condition: normal

Marker genes (24):
- CASP5 (caspase 5): experiment (PMID 32470390)
- CD3: experiment (PMID 32814027)
- CD34 (CD34 molecule): experiment (PMID 31160568)
- CD38 (CD38 molecule): experiment (PMID 31160568)
- CX3CR1 (C-X3-C motif chemokine receptor 1): experiment (PMID 33963182)
- CXCR4 (C-X-C motif chemokine receptor 4): experiment (PMID 33963182)
- FCGR3A (Fc gamma receptor IIIa): experiment (PMID 32325141)
- GNLY (granulysin): experiment (PMID 35260165)
- GSG1 (germ cell associated 1): experiment (PMID 32470390)
- IL18RAP (interleukin 18 receptor accessory protein): experiment (PMID 32470390)
- IL7R (interleukin 7 receptor): reported as CD127; experiment (PMID 32814027)
- KLRB1 (killer cell lectin like receptor B1): experiment (PMID 32470390)
- KLRD1 (killer cell lectin like receptor D1): experiment (PMID 32470390)
- KLRF1 (killer cell lectin like receptor F1): experiment (PMID 34349096)
- L1TD1 (LINE1 type transposase domain containing 1): experiment (PMID 32470390)
- MME (membrane metalloendopeptidase): reported as CD10; experiment (PMID 31160568)
- NCAM1 (neural cell adhesion molecule 1): reported as CD56; experiment (PMID 32470390, 33242413, 33963182)
- NCR1 (natural cytotoxicity triggering receptor 1): experiment (PMID 32470390)
- NKG7 (natural killer cell granule protein 7): experiment (PMID 34349096, 35260165)
- NMUR1 (neuromedin U receptor 1): experiment (PMID 32470390)
- PTGDR (prostaglandin D2 receptor): experiment (PMID 32470390)
- TBX21 (T-box transcription factor 21): experiment (PMID 32470390)
- TP53TG5 (TP53 target 5): experiment (PMID 32470390)
- XCL1 (X-C motif chemokine ligand 1): experiment (PMID 32470390)
